# PD085765

Organism: Homo sapiens
Source: Probes & Drugs

Targets (4):
- MC1R (melanocortin 1 receptor): cellular pActivity 7.85
- MC3R (melanocortin 3 receptor): cellular pActivity 7.1
- MC4R (melanocortin 4 receptor): cellular pActivity 8.24
- MC5R (melanocortin 5 receptor): cellular pActivity 8.59
